Organism: Mus musculus
Source: CellMarker 2.0
Tissue: Bed nucleus of the stria terminalis
Condition: normal

Marker genes (1):
- Ppplrlb: experiment (PMID 31178122)

Cell type: Spiny projection neuron, Bed nucleus of the stria terminalis
Papers: Single-Cell Multi-omic Integration Compares and Contrasts Features of Brain Cell Identity. Cell 2019 (PMID 31178122)
